Gene set: HCC1187 (part 2 of 2)
Species: Homo sapiens
Database: Harmonizome dataset Heiser et al., PNAS, 2011 Cell Line Gene Expression Profiles
Description: disease: primary ductal carcinoma (Cell Line Ontology, CLO_0003632)
Set type: cell line
Association: gene-cell line associations by differential expression of gene across cell lines
Measurement: gene expression by microarray

High expression, continued:
SEMG1, WDR3, TAS2R14, POLB, STAC3, TFR2, NUP42, H2BW2, SCRIB, STOX1, PSMB10, SLC16A9, TNFRSF13B, UBA52, SNTB1, VANGL1, EFS, RBMX, TTLL10, GHR, PRDX2, OR10A5, GTPBP1, KAAG1, VASN,
GNRH1, MXRA8, NEO1, PHF14, OR10G2, NRM, OR56A3, NHLRC1, PLEKHA6, PPP1R9A, ASB13, OTUD4, MXD4, TNFRSF25, ZNF324, PRPF19, IGLV3-12, LMX1A, ZNF334, RABGEF1, LDHC, FIGNL1, DCP1A, EVL, TRIT1,
TBC1D13, KCNA1, PTCD1, NFE2L3, FAM53C, PARS2, PLXNA3, TUBB2A, PCSK6, RAD54L2, KRTAP5-7, CDC14B, NOL9, CCHCR1, USP28, PSMD4, IL12RB1, LRFN3, CLK2P1, PPIL4, ASB6, PCDHB2, BIN3, RPS6, MYO3B,
RHD, PTCH1, ACACA, OR4F4, KCTD21, ZNF649, LEP, ZNF382, SNRPB, NUDT19, MED4, CPA4, CSNK2A1, ATG4A, CDCA2, CALD1, ZNF429, NXT1, POLR3C, TMEM132A, ZNF337, LEPROTL1, RPS4X, PCNX1, DTNBP1,
TMEM102, PLGLB1, SLC22A17, MAN2A1, DPPA4, RECK, FBXL12, PATJ, ZNF507, RPL39, CACNB1, PCSK7, CTBP1, MRPS9, LUC7L2, BTBD6, ZNF426, OLIG3, PTBP2, OBP2B, TIRAP, BAG5, ARHGEF4, LRRC37A, MOSPD3,
HTR5A, CNMD, RRAGC, DHCR24, DDB1, CBS, ARL6IP1, BRF1, RPL18A, FBXL5, ZNF773, ZNF551, ATP5MG, OR7E19P, ILF2, SOAT1, EEF1AKMT1, SHANK3, CPSF3, CXADR, LRRCC1, DENND4C, IGBP1, TAS2R60, IGLC2,
POPDC2, FBXL7, COX4I2, TCP10L3, MDC1, GNA12, ZNF76, NUP214, ZNF445, CABLES1, PCNX3, CLCF1, ATRN, CASP12, ST3GAL3, PITRM1, TOE1, OR5B2, CD83, KIFC1, TAF1B, DLD, NRP1, TCEAL4, YIPF2,
GRTP1, ZNF653, AARS2, ZNF91, MADCAM1, TJP2, PHF24, ZNF419, PRKCE, ZNF670, PARVG, ARID4B, RGN, NODAL, SPTY2D1, GPR180, ZNF44, OR4N2, DAPP1, NOTCH4, MKLN1, CLDN6, MFAP4, TXLNA, SMARCD3,
PPP2R5B, FGFRL1, POLR2J, ADH7, CEBPG, NLRC5, MRAS, ADGRA3, B3GAT2, PAPPA2, HDAC2, BST2, RAB41, CHST12, IGKV2-24, MADD, EIF2B3, YES1, ZNF135, F10, OR52M1, FMNL2, IRX3, ARL4A, UBAC2,
LMTK2, PARG, SYT12, RRP1, DLG3, PRAMEF12, GTF2F1, ELOF1, CLDN17, OSBP, TFCP2, SVBP, IL12RB2, AGRN, PRAMEF17, UBAP2, PCOLCE, PIP5K1C, AQP3, ARPC1A, CHST2, SPECC1, CASK, IMMP1L, LRRC37A2,
HPR, TRIM38, ING4, GPR34, GART, GPRASP2, LDHB, DNAJA1, FBXL21P, DGKZ, H2BP1, PANK1, KDELR1, ISG15, CRABP2, GRHL1, DDX10, CIMAP1A, SAMD3, SIGLEC11, WBP11, BCL7A, OR1E1, LSM8, RBM15B,
ZNF665, ZNF189, SIVA1, PRAMEF8, ATF7IP, POMZP3, RRP1B, TNFRSF11A, IVNS1ABP, ARHGEF5, UBE4A, LZTS2, NUCKS1, ATG2A, ZKSCAN4, ZBTB39, CHRNB2, HSPB3, IFNA1, HLA-J, MAGED1, FAM111B, WDR70, JUND, SLC13A5,
NUDT17, H1-5, ATAD3C, TMEM131L, CPSF6, MRPS26, THAP12, FAU, CAMK2A, CTNNB1, ZNF625, SCNN1D, NFKB2, EGR4, ITPR3, SDHAF3, FEN1, CYBA, B2M, DDX49, MBTD1, OR2M2, SOX10, VPS50, MTPN,
ZNF83, TWF2, NRSN2, DEFA4, PANX1, OR10P1, FGF17, SCAP, MTF1, PRH1

Low expression (1319):
ADCY9, HK1, SYNE2, ATIC, PRCP, MYO9A, WDR89, IGLV5-52, PPP2R5E, PFKFB3, SENP8, FBXL20, RALB, FLYWCH2, PCBP1, CGRRF1, FOXJ2, SH3BP4, FBXL3, ASCC3, DNAJB7, SLC35A3, NTS, ATP2B1, MSI2,
FAM91A1, TMTC3, TTC12, FLOT1, CRTAP, OAZ1, STARD5, ARFGEF2, ALDOA, ATP6V1C1, TSLIG3C, TRAM2, CEP290, CTDSPL, IGF1R, TNS3, NDUFB9, TMEM14A, DOCK6, CHST14, EFHC1, RHOC, BAP1, TMEM126A, SCARB2,
HIPK1, RUNX1, CITED2, OR5K2, EDEM1, PORCN, NIPA1, CPT1A, UNC50, MED18, UCHL3, RAB7A, TMEM168, GNAI3, BFSP1, MPV17, GMFB, SYS1, NFKBIA, GPRC5D, SMAD3, TIPARP, ADGRL1, CHCHD6, STARD13,
ZMAT3, STN1, PIGF, GNPNAT1, SPRYD4, OSGEPL1, SPIRE1, RBM19, STXBP3, RNF139, CBR4, SPRED2, SLC71A1, NT5C, COBLL1, TATDN1, COQ10B, DMAC2L, JOSD2, RAB22A, QTGAL, ABHD14B, CPD, DST, DIS3L,
ADRM1, RFX2, ATXN1, ACADVL, SERINC3, TRIM14, BABAM2, RTN2, SPATA20, PLEKHB2, GBE1, ARID5B, DPH5, STK16, PRELID3B, NQO1, GADD45B, STX16, NSMCE2, RAP1A, CNN2, SLC30A7, TEX9, RTN4, EPAS1,
DHRS4L2, FOXP1, BCL2L1, OR5AN1, NR2F2, DDX20, WASHC5, CCR7, MAPK9, CTSA, DHRS4, MRPL40, NFYB, PREPL, TNFRSF12A, SARS1, RBKS, RELL1, TAOK3, GKN2, CPEB4, ATG7, BCL6, MT1F, MTM1,
DELE1, NFE2L1, TRIB1, NEK7, OR52W1, WWC2, IFT20, ERGIC2, FAH, RSBN1, AIG1, CRADD, TYW2, GLRA3, OSTM1, WDR54, CATSPER3, MEIS1, PTPN1, PSG2, PRKAG1, POLDIP2, CACNG2, RNF7, REV3L,
RTN4IP1, SIPA1L2, SLC35E3, PTPN13, OAT, IDH3A, CABP7, GK2, GATA6, RSPH3, TBC1D2, TMEM65, SPRYD3, FUCA2, STAMBP, HACD2, ZCCHC10, BCL7C, MINDY2, STRA8, PXN, PAAF1, CRYBG1, CROT, WDFY1,
ETS2, ARL6IP4, SNX2, SLC35F5, DAD1, DOCK5, IFT57, TMEM144, COMMD8, RSRC1, ELF4, EBAG9, SLC25A35, ECHS1, SDC4, TTC8, COPZ1, RNH1, CEP63, PCBD2, LRRC28, DNAJB2, TMEM143, XYLB, PRPF6,
LYSMD3, CHURC1, RBM45, PIGX, NKIRAS1, TEP1, GPRC5A, ANAPC13, PDSS2, MYNN, COX17, SLC39A9, RAB3D, PDLIM5, POGLUT3, CDC50A, CAST, MRPL33, TRAPPC1, GNE, TTC1, PMM2, RAE1, WDR77, MARCHF9,
ADAMTSL5, DOLK, STAR, SEZ6L2, FBXW11, FAM111A, PSMA5, CLTB, TGM7, AKAP14, MYADM, THAP6, EML2, TMEM127, HEBP2, SNAP29, HEXB, MRPS28, BLOC1S1, MRPL18, GSS, PSMA7, RAB21, DDX27, SERINC5,
ATG16L1, GNB5, FEZ2, GALE, ACADSB, HOXC5, NUBP1, PLP2, INHA, RALGPS2, ANKRD40, EEFSEC, ARID3A, MBOAT1, ATG3, B3GALT2, CDKN3, ABHD10, TTC31, MYO3A, ACOT12, TNFRSF6B, KLF3, MAN2C1, SRXN1,
CTSZ, ERGIC1, INPP4B, AVEN, PTPRS, OR6B3, NMD3, KLK3, CYB5D2, RAB5C, SLC7A11, AGL, CTDSP1, CSTF1, MRPL58, RNF13, BCHE, ISCU, TEX264, BUB3, DR1, GFM1, PHLDB3, LRRC9, ELOVL6,
PRKCA, FUT8, LYPD3, ARRDC4, HECTD2, PARP11, SLC25A43, CDC42EP1, TPD52L2, PRKCZ, NDFIP2, DBX2, APH1B, MAP4K3, NT5DC1, ARHGEF3, SLC61A1, ITGA3, INHBC, SQSTM1, KITLG, COMMD7, GEMIN8, DUSP1, LIPA,
GLB1L, KYAT3, ARF6, CTNNA1, METTL27, CYB5A, OR5AC2, IRAK1BP1, TCTN1, TINF2, RECQL5, MFSD11, NGLY1, PIGB, LCA5, RPS19BP1, CHCHD5, AP4B1, UBIAD1, CILK1, NPTN, PAX9, DUSP11, ACAT1, LIMA1,
CTNNAL1, MTHFS, OR13F1, CERT1, MOCS2, TRIM7, REEP5, STRN3, SERPINA2, CUEDC1, MYO1C, RETSAT, CCN1, TXNIP, PIGV, ACOT8, SGPP1, AUP1, PURA, EID2B, MRPL24, TOM1L1, CYB5R1, RELL2, NPHP1,
KIF3A, ATP6V1D, IFT56, TRAK2, CORO2A, TMED3, ANKRD44, PCBD1, NDUFS6, BCL2L2, CPEB3, SLC33A1, NEK11, LIAS, TBC1D8, PRMT6, STBD1, GNS, WASHC3, SKAP2, ZFY, RAB8B, EML1, AMIGO2, TRIM59,
PSMD14, PRKAR1A, PFDN4, TXNRD2, SOCS6, ITPRID2, OR1M1, DGKA, FAM9A, KLRC4, SLC15A4, AADAC, PEX12, TLCD1, IL33R, ARHGAP18, NEDD4, CDH26, TRIM33, GK5, GALNT10, DDAH1, ZCCHC9, APEH, AHSA2P,
CTLA4, VAPB, LITAF, GRAMD2B, DNAH5, SH3KBP1, NOL3, AZI2, POLE4, INSIG2, CTBS, SEMA3C, NUP37, LGALS3, MORN2, ZBTB25, TRAPPC2L, CUL3, MAGI3, GOT1, BCAR3, PLD1, SLC9A8, TP53RK, RANBP3L,
MCUB, MGST2, CLN5, SMPD1, TBPL1, PKN1, OR1L1, TXNDC11, FNTB, DIS3, CYB561D1, SEPSECS, ATP6V0E1, MANSC1, GNAT2, OR6K3, NAGA, LGTN, DUSP4, GTF3A, LTBP4, PRKCH, DPF1, GLIPR1L1, PDCD10,
SUPT7L, MAP3K12, SLC25A12, LMAN2, KCNG3, PRORP, B4GALT6, ZCRB1, TMEM106B, NUDT13, PFDN1, STK4, DBI, ARL1, CCDC87, MYO1F, MFSD1, HEXA, LASP1, SNX14, NUDT4, TMCO1, SHROOM3, TSPAN31, CCDC38,
PRPSAP1, EEF1A2, RASSF8, MED10, MAT2A, PRPF38B, THUMPD3, SNAPC5, PPP1R9B, APOL2, EFEMP1, TMEM179, GUCY1B2, COMMD10, EAF2, AP1S3, SOCS4, ELOB, SCAMP2, BAG3, STK39, ACP1, MEF2D, GAN, KCTD15,
VCF1, STK17B, HEXIM1, BCKDK, RRAS, ZNF747, DCTD, SMYD5, SPTBN1, PSMC5, NDFIP1, GSTCD, CDV3, OR51I2, KCTD11, FUNDC1, KLF5, FAM3B, RBL2, ASCC2, ATP5PD, ST7L, OR52E5, MAP1S, BBS2,
CPNE1, OR52N1, ABCA7, COMT, OPRM1, DTWD2, SERTAD2, ATG5, RPS26, ZNF639, CSRP1, XPR1, PCDHB8, ZNF449, TBX3, SYPL1, OXSM, SRGAP1, IQCH, PRKAR2A, BECN1, IL26, OR52L1, EIF6, MIGA1,
SERPINB7, ATP5PB, YWHAB, FBXL16, PPP1R3D, SNAPC2, ZNF768, GLRX2, PPT1, CAMK2D, CTNNBL1, ZC3H7A, PRDX4, GNPTAB, CSTA, MKS1, PRPF40B, FTSJ1, UBL7, OSBPL10, SGCE, RASA3, SNX24, LGI1, CARD10,
ALKBH2, HAT1, LAMB2, LDLRAP1, TIMM17B, MED23, GHITM, RIOX2, FIG4, SAT1, MEIS2, TDRD3, ABHD5, PTPRU, SERPINB6, CHPT1, PROX1, ATP5F1E, LMO1, DUSP6, LECT2, ERO1A, SAXO6, COMMD1, ACY1,
IFNAR1, OR10K1, SLC35B2, BCAS4, CA12, FYCO1, RNF32, CD99, PLXNB2, MT2A, WSB2, GPSM2, CSNK1D, KCTD17, APRT, SCGB2A1, H1-0, KLRF1, PLS1, ICAM3, CAPSL, ACTR5, TIMP1, GMPR2, CDKN2AIP,
ANXA4, SNX3, ANGPTL1, MOSPD2, ERF, SLC14A1, SMAD6, NAT9, EPOR, STYX, ATP6V1E1, PRAMEF2, ATAD1, RALY, GATA2, MRPS6, UXT, WNK4, LCE1B, PHC3, RXYLT1, ASTE1, SMPD2, ZNF771, UBL3,
VPS33A, SNAPC1, LMO7, IFT81, ACYP2, SRY, TICAM2, SFXN1, MTUS1, HDDC3, SLC11A2, ZNF740, CTSD, FAHD1, ZIC2, AIM2, TPD52, SCAMP5, PIGU, UGP2, APOO, F12, KLHL31, LRRN3, ATP6V1E2,
LONP2, TNNT1, DSCR8, ADAM9, PYGL, RAB4A, TPD52L3, GRPR, GIP, ITM2B, SPATA8, BLVRB, PALM, PWP1, NDUFA2, MKRN2, NDP, RPE65, PLEKHA3, FXYD3, TPPP3, VPS13C, CECR2, STX8, CAPZA1,
LOXL3, TRIP4, CYP26A1, SAR1B, HIRIP3, CETN3, DAZAP2, ALG1, SERPINA1, ANKRD29, CHRAC1, PIGT, SLC22A15, DIO3, RPGRIP1, SUPT4H1, NUDT9, CRIPT, SLC39A8, MSX2, DNAL1, TMBIM4, HOXA2, TWF1, ADGRG2,
PPP1R1C, ARL8B, CSNK1A1, SPOP, SLC25A4, NANS, NCOA3, ORMDL1, CAPN2, OSGIN1, MRPL13, FSIP1, CTSB, MMP8, TECTA, TNFRSF11B, DHRS2, SLC25A46, GPC1, RNF149, GPR108, GCLC, NOAZFP, OR13D1, TLE2,
LRRC49, GLB1, ECT2, DDX59, THAP11, YIPF5, SH3RF1, CYP4F12, DECR1, RAPH1, LPIN1, ZGPAT, AMDHD2, EXOC1, ORMDL2, ATP8B1, LMBR1, OR5AK2, AVPI1, RDH10, MYORG, NFATC1, TMBIM1, OR52E4, PDE4D,
CAPN7, B4GALT7, DGKE, FLT1, HSD17B6, MLH1, WDR49, CEPT1, MT1M, HOXC4, KCMF1, IFNA2, RNF43, DTWD1, ALG3, SLCO4A1, CYP2B6, B4GALT4, HPS1, HJV, ATPAF2, PSME4, BBS4, AFF1, UBE2Z,
NUBPL, TPM2, SCRN1, TMSB4Y, VTI1B, LHX2, CD63, CXCR6, TSPAN1, ACBD4, GCNT1, ABCC2, KPNA1, PGBD4, CNBP, OR4A15, ZNF33B, G6PC3, PAFAH2, SLC27A1, NDUFB10, RB1, MRPS11, SLC30A1, HSPA1L,
RAP2B, SLC39A1, EDNRB, UTS2, DNMBP, VRK2, NME6, CISD2, DPM1, FSTL3, NEK8, MRPL12, PPP2R2C, SLC17A6, CREBL2, EPYC, BCL11B, ANXA5, HOXC13, VEZF1, TEX261, TSFM, OR10A7, CYSLTR2, GOLM2,
NFIA, SYT5, MANBAL, NR1H2, ZMYND12, ATP5MKP1, NAGLU, ITFG1, MYH8, LIPH, ACAD9, RAB20, ZNF516, SLC30A8, TPBG, PDLIM3, SLU7, WDR47, KIF5A, CSDE1, TMEM185B, CLIP1, KCNJ13, WDSUB1, RIOK2,
ERCC1, ADAM10, ANKRD37, LRRFIP1, GALNT11, FEM1A, DCXR, ABTB1, PLPP1, IL18RAP, RNF144B, ADGRG6, XPC, ALAD, IFT80, ITSN2, KLHL28, ACSL1, AAAS, NUAK1, NPBWR2, B3GAT1, MID1IP1, VASP, DNAJC12,
ANXA10, LPP, RNF185, SNX17, BCAS2, GPR39, GABARAPL2, SLC10A6, XYLT2, ZDHHC3, SMURF2, BOLA3, OSTN, PCTP, ATP5IF1, LUZP4, HIF1A, COMMD6, GM2A, BLZF1, EYA1, SQLE, PGK2, HOXC9, PRSS23,
ATP5MC2, HCCS, DUSP23, ZDHHC16, PHLDB1, ZNF652, CCS, TMEM68, TFRC, NRBP1, LRRC8E, SH3GLB2, GSTO2, TXK, KIF9, OSBPL2, CNN1, PRR13, MAML3, ZWILCH, MPDU1, ENTPD6, SLC30A6, LMCD1, PHKB,
PLOD2, MAT2B, EMP3, NLGN1, PCK1, NOL12, PEX7, DARS1, APLP1, CD274, FAIM, CKAP4, CEMIP2, CCDC137, COG1, GRIA4, MRPS34, MSMB, POLD4, AMFR, CHFR, PIK3CB, EML4, PARP3, IGLV3-16,
COQ2, COX5B, MTIF2, GBP2, SFI1, RPUSD3, EIF1AY, CLEC9A, PTPRR, OGFOD2, LEF1, TSPYL1, PFKFB4, POMGNT1, C3AR1, PITPNC1, HEXD, CLK4, RANGRF, CAMK1G, ZBTB38, SPACA3, CLGN, SEC14L1, RAP1GAP,
WDR53, PLOD1, MT1H, SNCG, ABCA6, FKBP10, DCLRE1A, COPS9, MAP3K6, RBM15, ACSBG2, ZFAND2B, ZNF589, IMPG2, INVS, MAN2B2, SLC16A5, GFER, SLC60A2, TBC1D5, MRPL54, DNAI7, TRIM41, SNX25, AKTIP,
FBXO15, FLNB, PYGB, KSR2, PRKAA1, APBB2, TRIOBP, NPHP3, HIF1AN, MT1E, PDCD6IP, ECH1, MEA1, OGG1, NUDT2, LNX2, ADAMTSL3, PDHB, FLRT3, DHDDS, WDR87, FEM1B, ZBTB7A, KCNN4, ICAM4,
NR4A1, DRD1, LRIG2, RNF168, WDR35, BTBD1, MAPRE3, CD3E, RAB24, PEA15, ZNF57, ENPP2, CRX, CXXC4, FBXL17, RNF103, RCBTB2, ETFDH, STUB1, THUMPD1, DNTTIP1, B9D1, ATP1A4, MCRS1, VDAC1,
GDPD3, ACOT9, ITGAV, GPD1L, PRKAA2, AAK1, UBE2J1, SLC67A1-AS, RAB36, BDKRB1, CPNE3, ARL4D, TJAP1, MCFD2, HHEX, FFAR1, PTRH1, B3GNT3, POLR2H, DEGS1, PAG1, LCP1, RIN2, CIMAP1C, RIN1,
DKK1, COIL, GALNT7, ADGRD1, MYH14, TRAF3IP2, SSR3, MRPS23, YAF2, TMEM18, KRT85, TST, EMP1, KLRC2, CBX6, XRCC4, ABLIM3, LRRC3, MCOLN2, TMCC3, SLC24A1, APOBEC3H, SYNJ2BP, ABCG2, UQCRC1,
TPST2, MAOA, KRT9, GCA, CACNA1C, TMEM87A, INPP5F, GPR87, HINT3, MRPL3, CD300LG, PPP2CA, SERF2, SRP54, EHHADH, TACC1, GSK3B, CLPTM1L, PTGER4, RPH3AL, SMCR8, SPCS1, IQUB, EVI5, ZNF154,
CFHR5, DYNLRB1, DOK1, TCTN2, GJB4, EPS8L1, MED6, MAP4K5, FBXO6, SIRT5, SULF2, FGF10, CAPRIN2, CCDC47, SYTL3, DCLRE1B, SEC23IP, CYP2S1, TUSC2, NIT2, ITPKC, MTRR, PTPRM, ASPSCR1, CPEB2,
ATP2C2, ABCC4, GKN1, PRELID2, BMP4, OR7C1, SRGAP3, PDE7B, KYNU, OR2M5, TAAR1, CENPQ, STIM1, TLE5, ART4, GLTP, STRA13, MT1A, STOML3, MAPDA, KCNMA1, SOX21, GDA, GSG1, PPFIA2,
OXNAD1, P2RY10, IRX2, TCN1, ADGRE2, MFAP5, TMEM182, ALDH3B1, OSGEP, MFAP3, FCHO1, OLFM1, LRRC56, STAM2, GLIS2, GNA13, PURG, VEPH1, SUCLG2, SEMA3E, THOC3, TNP1, EPB41L3, RABAC1, ELOVL4,
SYTL5, SIM2, SLC28A2, SASS6, TTYH2, POU1F1, SLC10A3, TFG, INHBB, DMKN, RRAD, SLC7A2, CD2BP2, SMOC2, CDYL2, DIPK1A, A4GALT, RPN2, FLYWCH1, SLC6A14, KBTBD6, CPNE4, CPS1, DRC10, SLC22A4,
SLITRK6, DLC1, SLC2A10, SNAI2, MTR, TFPI, CEACAM6, GJB5, PTPRO, RNF135, CALCOCO2, ZDHHC2, CDKN2B, ST8SIA6, GSTT1, NCAM2, FOSL1, GABRA3, ELAPOR1
